intestinal cholesterol absorption
Sus scrofa, Gene Ontology annotations

Uptake of cholesterol into the blood by absorption from the small intestine.

Identifier: GO:0030299
Parent terms: is a intestinal lipid absorption; part of lipid digestion
Aspect: biological process
Evidence codes: IBA biological aspect of ancestor; IEA electronic annotation; ISS sequence or structural similarity

Genes annotated directly (4):
- CEL (carboxyl ester lipase): involved in, IEA
- LIMA1 (LIM domain and actin binding 1): involved in, IEA; ISS
- NPC1 (NPC intracellular cholesterol transporter 1): involved in, IBA
- NPC1L1 (NPC1 like intracellular cholesterol transporter 1): involved in, IBA
